Organism: Danio rerio
Source: FishEnrichr library Anatomy GeneRIF
Set type: genes linked to the term through PubMed papers that mention both

Genes (10):
- brca2 (BRCA2 DNA repair associated)
- cyp11a1.2 (cytochrome P450 family 11 subfamily A member 1, tandem duplicate 2)
- cyp21a2 (cytochrome P450 family 21 subfamily A member 2)
- fdx1 (ferredoxin 1)
- fdx1b (ferredoxin 1b)
- fn1a (fibronectin 1a)
- jag1b (jagged canonical Notch ligand 1b)
- jag2b (jagged canonical Notch ligand 2b)
- notch1a (notch receptor 1a)
- wt1a (WT1 transcription factor a)

Gene set: head kidney
